GO term: pre-mRNA intronic binding
Species: Sus scrofa
Database: Gene Ontology annotations
Description: Binding to an intronic sequence of a pre-messenger RNA (pre-mRNA).
Identifier: GO:0097157
Synonyms: pre-messenger RNA intronic binding; pre-mRNA intron binding
Parent terms: is a pre-mRNA binding
Child terms with annotated genes: pre-mRNA intronic pyrimidine-rich binding (1)
Aspect: molecular function
Evidence codes: IBA biological aspect of ancestor; IEA electronic annotation; ISS sequence or structural similarity

Genes annotated directly (3):
- RBM20 (RNA binding motif protein 20): enables, IEA; ISS
- RBM41 (RNA binding motif protein 41): enables, IBA
- RNPC3 (RNA binding region (RNP1, RRM) containing 3): enables, IBA

Genes annotated directly: enables, IEA (4):
EP300, HNRNPL, SOX9, TARDBP

Further genes annotated to more specific terms (1):
- ELAVL4 (ELAV like RNA binding protein 4)
